GO term: mitochondrial outer membrane
Species: Candida tropicalis MYA-3404
Database: Gene Ontology annotations
Description: The outer, i.e. cytoplasm-facing, lipid bilayer of the mitochondrial envelope.
Identifier: GO:0005741
Synonyms: mitochondrion outer membrane; outer mitochondrial membrane; outer mitochondrion membrane
Parent terms: is a mitochondrial membrane; is a organelle outer membrane
Child terms with annotated genes: outer mitochondrial membrane protein complex (3)
Aspect: cellular component
Evidence codes: IEA electronic annotation

Genes annotated directly: located in, IEA (9):
POR1, TOM22, TOM40, SAM37, MIM1, CTRG_04392, MDM34, TOM7, YDJ1

Further genes annotated to more specific terms (1):
- TOM20 (Tom20p)
